microRNA set: Sfxn2
Species: Mus musculus
Database: miEAA, miRTarBase mature

microRNAs (9):
mmu-miR-709, mmu-miR-129-1-3p, mmu-miR-546, mmu-miR-298-5p, mmu-miR-665-3p, mmu-miR-804, mmu-miR-687, mmu-miR-1946a, mmu-miR-129-2-3p
